negative regulation of caveolin-mediated endocytosis
Bos taurus, Gene Ontology annotations

Any process that stops, prevents or reduces the frequency, rate or extent of caveolin-mediated endocytosis.

Identifier: GO:2001287
Synonyms: negative regulation of caveolae-dependent endocytosis; negative regulation of caveolae-mediated endocytosis; negative regulation of caveolin-dependent endocytosis
Parent terms: is a negative regulation of endocytosis; is a regulation of caveolin-mediated endocytosis
Regulates: negatively regulates caveolin-mediated endocytosis
Aspect: biological process
Evidence codes: IBA biological aspect of ancestor; IEA electronic annotation; ISS sequence or structural similarity

Genes annotated directly (2):
- PROM2 (prominin 2): involved in, IEA
- UNC119 (unc-119 lipid binding chaperone): involved in, IEA; ISS; IBA
